Organism: Mus musculus
Source: Mouse Genome Informatics, Mammalian Phenotype annotations of single-gene genotypes

Genes whose perturbation gives this phenotype (35):
- Thoc1 (THO complex 1): Thoc1<tm1Dwg>/Thoc1<tm1Dwg> PMID:16705185
- Zfp830 (zinc finger protein 830): Zfp830<tm1Cota>/Zfp830<tm1Cota> PMID:15988037
- Flii (flightless I actin binding protein): Flii<tm1Hdc>/Flii<tm1Hdc> PMID:11971982
- Tbp (TATA box binding protein): Tbp<tm1Idvd>/Tbp<tm1Idvd> PMID:12411709
- a (nonagouti): A<y>/A<y>
- Fk (fleck): Fk/Fk PMID:5749972
- Actb (actin, beta): Actb<tm1Dost>/Actb<tm1Dost> PMID:18308728
- Med28 (mediator complex subunit 28): Med28<tm1.2Vra>/Med28<tm1.2Vra> PMID:26445504
- Mbtps1 (membrane-bound transcription factor peptidase, site 1): Mbtps1<Gt(PST115)Byg>/Mbtps1<Gt(PST115)Byg> PMID:11431694
- Tyr (tyrosinase): Tyr<c-11DSD>/Tyr<c-11DSD> PMID:574104; Tyr<c-19DTR>/Tyr<c-19DTR> PMID:574104; Tyr<c-1DThWb>/Tyr<c-1DThWb> PMID:574104; 10 more
- Mcl1 (myeloid cell leukemia sequence 1): Mcl1<tm1Sjk>/Mcl1<tm1Sjk> PMID:10640272
- Pafah1b1 (platelet-activating factor acetylhydrolase, isoform 1b, subunit 1): Pafah1b1<tm1Awb>/Pafah1b1<tm1Awb> PMID:23673330
- Topbp1 (topoisomerase (DNA) II binding protein 1): Topbp1<tm1.2Dsh>/Topbp1<tm1.2Dsh> PMID:21149450
- Klf5 (Kruppel-like transcription factor 5): Klf5<tm1Yfk>/Klf5<tm1Yfk> PMID:18983969
- Vezt (vezatin, adherens junctions transmembrane protein): Vezt<tm1.1Smc>/Vezt<tm1.1Smc> PMID:17452094
- Orc1 (origin recognition complex, subunit 1): Orc1<tm1.2Gle>/Orc1<tm1.2Gle> PMID:29967292
- Taf12 (TATA-box binding protein associated factor 12): Taf12<em1(IMPC)Mbp>/Taf12<em1(IMPC)Mbp> PMID:38593904
- Zc3h4 (zinc finger CCCH-type containing 4): Zc3h4<em1(IMPC)Mbp>/Zc3h4<em1(IMPC)Mbp> PMID:33246328
- Eftud2 (elongation factor Tu GTP binding domain containing 2): Eftud2<em2Lajm>/Eftud2<em2Lajm> PMID:31276534; Eftud2<em1Lajm>/Eftud2<em1Lajm> PMID:31276534
- Krd (kidney and retinal defects): Krd/Krd PMID:7835879
- Pkm (pyruvate kinase, muscle): Pkm<r>/Pkm<r>
- Mut955: Mut955/Mut955
- Nusap1 (nucleolar and spindle associated protein 1): Nusap1<tm1.1Gcm>/Nusap1<tm1.1Gcm> PMID:20807801
- Taf5 (TATA-box binding protein associated factor 5): Taf5<em1(IMPC)J>/Taf5<em1(IMPC)J> PMID:38593904
- Cnot3 (CCR4-NOT transcription complex, subunit 3): Cnot3<tm1Pngr>/Cnot3<tm1Pngr> PMID:20371351
- Smarcb1 (SWI/SNF related BAF chromatin remodeling complex subunit B1): Smarcb1<Gt(OST32815)Lex>/Smarcb1<Gt(OST32815)Lex> PMID:11313485
- Dnajc2 (DnaJ heat shock protein family (Hsp40) member C2): Dnajc2<em1Adu>/Dnajc2<em1Adu> PMID:31230751; Dnajc2<em2Adu>/Dnajc2<em2Adu> PMID:31230751
- Egfr (epidermal growth factor receptor): Egfr<tm1Mag>/Egfr<tm1Mag> PMID:7618084
- B3galnt1 (UDP-GalNAc:betaGlcNAc beta 1,3-galactosaminyltransferase, polypeptide 1): B3galnt1<tm1Led>/B3galnt1<tm1Led> PMID:11463849
- Uba1 (ubiquitin-like modifier activating enzyme 1): Uba1<em1Imat>/Y PMID:35440748
- Dsg2 (desmoglein 2): Dsg2<tm1Leu>/Dsg2<tm1Leu> PMID:12494996
- Sap130 (Sin3A associated protein 130): Sap130<tm1a(KOMP)Mbp>/Sap130<tm1a(KOMP)Mbp> PMID:28530678; Sap130<b2b635.2Clo>/Sap130<tm1a(KOMP)Mbp> PMID:28530678
- Mut1170: Mut1170/Mut1170
- Mut960: Mut960/Mut960
- Hspa5 (heat shock protein family A (Hsp70) member 5): Hspa5<tm1.1Alee>/Hspa5<tm1.1Alee> PMID:16847323

Phenotype: embryonic lethality at implantation, complete penetrance
death of all organisms of a given genotype in a population at the point of implantation (Mus: E4.5)
Identifier: MP:0011093
Synonyms: complete embryonic lethality at implantation
Parent terms: is a embryonic lethality at implantation; is a embryonic lethality prior to organogenesis, complete penetrance
